Organism: Dictyostelium discoideum
Source: Gene Ontology annotations
Aspect: cellular component
Evidence codes: IBA biological aspect of ancestor; ISS sequence or structural similarity

Genes annotated directly (2):
- pheSA: part of, ISS; IBA
- pheSB: part of, ISS; IBA

GO term: phenylalanine-tRNA ligase complex
An enzyme complex that catalyzes the ligation of phenylalanine to tRNA(Phe), forming L-phenylalanyl-tRNA(Phe).
Identifier: GO:0009328
Parent terms: is a catalytic complex; part of cytoplasm
